Gene set: GOBP_RNA_SURVEILLANCE
Species: Homo sapiens
Database: MSigDB 2026.2.Hs, GO biological process
Description: RNA surveillance
Exact source: GO:0071025

Members (46):
ARMC5, DIS3, DXO, EXOSC10, EXOSC2, EXOSC3, EXOSC4, EXOSC5, EXOSC6, EXOSC7, EXOSC8, EXOSC9, GTPBP1, INTS1, INTS10, INTS11, INTS12, INTS13, INTS14, INTS15, INTS2, INTS3, INTS4, INTS5, INTS6,
INTS7, INTS8, INTS9, MAGOH, MAGOHB, PELO, PPP2CA, PPP2R1A, RBX1, REXO2, SUPV3L1, SWT1, TRNT1, UPF1, UPF2, UPF3A, UPF3B, WDR82, XRN1, ZC3H4, ZCCHC7
